vesicle fusion with vacuole
Homo sapiens, Harmonizome dataset GO Biological Process Annotations 2023

Link: http://amigo.geneontology.org/amigo/term/GO_0051469
Set type: biological process
Association: gene-biological process associations from curated gene annotations
Measurement: association by literature curation

Genes (10):
- CHMP6 (charged multivesicular body protein 6)
- CHMP1A (charged multivesicular body protein 1A)
- CHMP3 (charged multivesicular body protein 3)
- CHMP4C (charged multivesicular body protein 4C)
- CHMP7 (charged multivesicular body protein 7)
- CHMP2B (charged multivesicular body protein 2B)
- CHMP2A (charged multivesicular body protein 2A)
- CHMP1B (charged multivesicular body protein 1B)
- CHMP5 (charged multivesicular body protein 5)
- CHMP4A (charged multivesicular body protein 4A)
